Relations of Homo sapiens XRCC4 in curated interaction databases, through Pathway Commons

XRCC4 interacts with ACTN1 (IntAct/BioGRID/HPRD) [PMID 16189514]; AHCYL1 (BioGRID) [PMID 35831314]; AHNAK (BioGRID/HPRD) [PMID 15177040, 35831314]; ALDH7A1 (IntAct/BioGRID) [PMID 26186194, 28514442, 33961781]; APLF (IntAct/BioGRID/HPRD) [PMID 17353262, 17396150, 23178593, 26186194, 28514442, 33961781]; APPBP2 (IntAct/BioGRID) [PMID 26186194, 28514442, 33961781]; APTX (IntAct/BioGRID/HPRD) [PMID 15380105, 16439205, 16713569, 26186194, 28514442, 33961781]; ASTE1 (IntAct/BioGRID) [PMID 25416956]; BAP1 (BioGRID) [PMID 35446349]; BBS1 (BioGRID) [PMID 33961781]; BIN1 (IntAct/BioGRID/HPRD) [PMID 16275660]; BLM (BioGRID) [PMID 29523790]; BRD4 (BioGRID) [PMID 32416067]; CAAP1 (IntAct/BioGRID/HPRD) [PMID 16169070]; CALM1 (BioGRID) [PMID 15840729]; CALM2 (BioGRID) [PMID 15840729]; CALM3 (BioGRID) [PMID 15840729]; CAVIN1 (BioGRID) [PMID 35831314]; CDKN3 (BioGRID) [PMID 33961781]; CHD3 (IntAct/BioGRID/HPRD) [PMID 16169070]; CSNK1A1 (IntAct/BioGRID) [PMID 32707033, 35271311]; CSNK1D (IntAct/BioGRID) [PMID 32707033]; CSNK2A1 (IntAct/BioGRID/HPRD) [PMID 15385968]; CUL1 (BioGRID) [PMID 26774286]; CWC27 (BioGRID) [PMID 22939629].
XRCC4 interacts with CYREN (BioGRID) [PMID 30017584]; DCLRE1C (IntAct) [PMID 22529269]; DDX5 (BioGRID) [PMID 22939629]; DENR (BioGRID) [PMID 22939629]; DNAJA1 (BioGRID) [PMID 35831314]; DNAJC9 (IntAct/BioGRID) [PMID 27173435]; DNPEP (IntAct/BioGRID) [PMID 27173435]; DYNLL1 (BioGRID) [PMID 33961781, 35271311]; DYNLL2 (BioGRID) [PMID 33961781, 35271311]; ERG (BioGRID) [PMID 21575865]; ERICH1 (BioGRID) [PMID 33961781]; FAM9B (IntAct/BioGRID) [PMID 25416956, 31515488, 32296183, 33961781]; FBXW7 (BioGRID) [PMID 26774286, 30722038]; FGF11 (BioGRID) [PMID 33961781]; FYTTD1 (IntAct/BioGRID) [PMID 28514442, 33961781]; GET3 (BioGRID) [PMID 35831314]; GSC2 (IntAct/BioGRID) [PMID 32296183]; GZMB (HPRD) [PMID 12218164]; H1-1 (IntAct/BioGRID) [PMID 30021884]; H4C1 (BioGRID) [PMID 35831314]; H4C11 (BioGRID) [PMID 35831314]; H4C12 (BioGRID) [PMID 35831314]; H4C13 (BioGRID) [PMID 35831314]; H4C14 (BioGRID) [PMID 35831314]; H4C15 (BioGRID) [PMID 35831314].
XRCC4 interacts with H4C16 (BioGRID) [PMID 35831314]; H4C2 (BioGRID) [PMID 35831314]; H4C3 (BioGRID) [PMID 35831314]; H4C4 (BioGRID) [PMID 35831314]; H4C5 (BioGRID) [PMID 35831314]; H4C6 (BioGRID) [PMID 35831314]; H4C8 (BioGRID) [PMID 35831314]; H4C9 (BioGRID) [PMID 35831314]; HADHB (BioGRID) [PMID 35831314]; HAUS2 (IntAct/BioGRID) [PMID 32296183]; HNF4A (BIND) [PMID 14988562]; HSDL2 (IntAct/BioGRID) [PMID 27173435]; IFFO1 (IntAct/BioGRID/HPRD) [PMID 16189514, 26186194, 28514442, 31548606, 33961781]; IFFO2 (IntAct/BioGRID) [PMID 26186194, 28514442, 33961781]; IPO4 (BioGRID) [PMID 35831314]; KIF3A (IntAct/BioGRID) [PMID 27173435]; KIFBP (BioGRID) [PMID 35831314]; KLC3 (BioGRID) [PMID 33961781]; KPNB1 (BioGRID) [PMID 35831314]; KRT27 (IntAct/BioGRID) [PMID 32296183]; LIG4 (BIND/IntAct/DIP/BioGRID/HPRD) [PMID 9242410, 9259561, 9705934, 10757784, 11702069, 11809878 and 17 more]; LMNA (IntAct/BioGRID) [PMID 30419336, 31548606]; LMNB2 (BioGRID) [PMID 33961781]; LONRF2 (IntAct/BioGRID) [PMID 26186194, 28514442, 33961781]; MACROH2A1 (BioGRID) [PMID 35831314].
XRCC4 interacts with MAGEA6 (IntAct/BioGRID) [PMID 32296183]; MAGEA9 (BioGRID) [PMID 33961781]; MAGEA9B (BioGRID) [PMID 33961781]; MAP1B (BioGRID) [PMID 35831314]; MED17 (BioGRID) [PMID 33961781]; MED4 (IntAct/BioGRID) [PMID 25281560, 33961781]; MOV10 (BioGRID) [PMID 35831314]; MRE11 (BioGRID) [PMID 35831314]; MTMR7 (BioGRID) [PMID 27432908]; MTRF1 (BioGRID) [PMID 33961781]; NBN (BioGRID) [PMID 18458108, 35831314]; NCAPG (BioGRID) [PMID 35831314]; NF2 (BioGRID) [PMID 26549023]; NFKB1 (IntAct/BioGRID) [PMID 26186194, 28514442, 33961781]; NHEJ1 (IntAct/DIP/BioGRID/HPRD) [PMID 16439205, 17567543, 18064046, 21070942, 21349273, 21768349 and 5 more]; NKX2-1 (BioGRID) [PMID 28192407]; NPM1 (BioGRID) [PMID 35831314]; NRDC (BioGRID) [PMID 35831314]; NT5C2 (BioGRID) [PMID 35831314]; NUDT21 (BioGRID) [PMID 22939629]; OGT (BioGRID) [PMID 32994395]; PARP1 (BioGRID) [PMID 34079125]; PAXX (IntAct/BioGRID) [PMID 30017584, 31548606]; PFKP (BioGRID) [PMID 35831314]; PNKP (IntAct/BioGRID/HPRD) [PMID 15385968, 17353931, 21637298, 26186194, 28514442, 32296183 and 1 more].
XRCC4 interacts with PPP6R3 (BioGRID) [PMID 35831314]; PRKDC (BioGRID/HPRD) [PMID 9259561, 9430729, 15194694, 15520013, 22939629, 35831314]; RAD50 (BioGRID) [PMID 35831314]; RARA (BioGRID) [PMID 35831314]; RNF135 (IntAct/BioGRID) [PMID 28514442, 33961781]; S100A2 (BioGRID) [PMID 33961781]; S100A4 (BioGRID) [PMID 33961781]; S100P (BioGRID) [PMID 33961781]; SETDB1 (BioGRID) [PMID 35831314]; SETMAR (BioGRID) [PMID 18773976]; SIN3A (BioGRID) [PMID 35831314]; SINHCAF (IntAct/BioGRID) [PMID 28514442, 33961781]; SNRNP200 (BioGRID) [PMID 35831314]; SRP54 (BioGRID) [PMID 22939629]; TCOF1 (BioGRID) [PMID 35831314]; TERF2IP (BioGRID) [PMID 34079125]; THRAP3 (BioGRID) [PMID 35831314]; TNPO1 (BioGRID) [PMID 35831314]; TRIM67 (BioGRID) [PMID 36215168]; TRMT10C (BioGRID) [PMID 35831314]; TUBB4B (BioGRID) [PMID 35831314]; USP7 (BioGRID) [PMID 22939629]; VIM (IntAct/BioGRID/HPRD) [PMID 16169070]; VPS41 (BioGRID) [PMID 22939629]; WDR48 (BioGRID) [PMID 35831314].
XRCC4 interacts with XRCC5 (IntAct/BioGRID/HPRD) [PMID 10757784, 15520013, 26774286, 31548606, 35831314]; XRCC6 (IntAct/DIP/BioGRID/HPRD) [PMID 10757784, 15520013, 17124166, 26496610, 26774286, 35831314]; ZBTB2 (BioGRID) [PMID 33961781].
XRCC4 is in a complex with AHNAK (CORUM) [PMID 15177040]; LIG4 (IntAct/CORUM) [PMID 9242410, 9259561, 10854421, 10945980, 11702069, 11809878 and 7 more]; MRE11 (CORUM) [PMID 11809878]; NBN (CORUM) [PMID 11809878]; NHEJ1 (CORUM) [PMID 16439205]; PNKP (CORUM) [PMID 15385968]; RAD50 (CORUM) [PMID 11809878]; XRCC5 (CORUM) [PMID 11809878]; XRCC6 (CORUM) [PMID 11809878].